Set: PMC10363146-41598 2023 38681 MOESM1 ESM.pdf-449-TEAD3 TEAD3
Species: Homo sapiens
Database: Enrichr library Rummagene transcription factors
Study: PMC10363146
Set type: gene sets mined from supplementary tables of open-access papers
Resource: https://rummagene.com/

Genes (24):
FLRT2, HEPH, CCR5, THEMIS, PLN, UNC13D, SLAMF7, ITGB1, ITPRIPL1, PVRIG, DNAJA4, RIN3, CSF2, SFRP5, SH3RF3, WBP1L, PYHIN1, MNDA, ADAM33, SCRG1, SEC24D, GLI2, HS3ST1, NRBF2
